Gene list: Synostosis involving the elbow (HP:0003938)
Species: Homo sapiens
Database: Enrichr library Human Phenotype Ontology
Set type: genes associated with a phenotype
Resource: http://www.human-phenotype-ontology.org/

Genes (9):
CYP26B1, FGF9, FGFR1, FGFR2, GDF5, NOG, POR, PTDSS1, WNT7A
